ZNF662 (zinc finger protein 662)
Homo sapiens, ChEA3 tissue library, endocrine glands

Content: genes co-expressed with the factor in samples of this tissue

Co-expressed genes (300):
PPP5D1P, BNIP3P28, SLC12A3, CATSPER2, CCDC24, SENP7, KCNH6, ZNF681, MOGAT3, NUGGC, ZNF226, ADGRD2, PDCD4, CH17-60O17.11, IGHVII-44-2D, IAH1, RP11-1016B18.1, KCNJ15, GTF2H5, RP1-34L19.1, GPR35, KCNMB1, ITPRIPL1, NEMF, AVIL,
PBLD, SAMD3, GPR83, RPL23AP15, SPATA3, ZNF546, MARCHF6, TCL1B, SKIDA1, STK31, GRB14, UBTFL11, PLD5, RP11-217O12.1, AK9, B3GAT2, CCDC163, DEPDC4, HNF4A, APOOL, CRIPTO3, ZNF490, BUB1B, AC005086.2, RNF216P1,
U2AF1L4, PHYHD1, EEF1A1P31, APOBEC3A, LIN28A, ZBTB8A, AL365202.1, ZNG1E, CFAP251, KNL1, GRIN3B, SLC2A4, SPEF2, MAP4K2, KLRK1, RNF122, DAZL, MAEL, RP1-273G13.1, TERF2, ST8SIA1, HIF3A, RBM22P2, C2CD2L, NCALD,
XKR5, TCL1A, ESRRB, AC000367.1, HFM1, PRRG3, ZNF439, TTC17, CDC20B, RPS6KL1, KAT7, CEACAM19, CNOT9, FAM9B, ATP8B3, MSH5, RASGEF1B, SPATA4, SH2D6, ONECUT3, RPL26L1, HDDC3, ZNF302, VENTXP4, NPAP1,
MTND4P6, GMFB, WDR93, KHDC3L, WIPF3, SCGB2A2, RPL31P61, DPPA3, DIS3L, ATOX1, SSTR2, ANKS4B, RP11-43P5.1, LYPD4, RPL17P44, RP5-1056L3.3, MOCS3, ZNF200, CYP2C19, HMGN1P14, FGF23, MYL10, DDX4, BLOC1S1, RP1L1,
RPL12P13, FAM74A4, OR13I1P, RP11-680E19.1, RP11-1396O13.2, RPL21P122, LRRC4C, RBFOX3, LLNLF-187D8.1, TADA2A, AC073055.2, RP11-694O4.1, CD200, TPH1, USP32P2, RP11-270M14.1, CEP41, RPL21P10, RASSF6, DAW1, MYOG, TSEN2, SINHCAFP3, ZC2HC1B, LMOD3,
LENG9, NOX4, RP11-312J18.5, PCYT1B, SLC52A1, BUB3P1, BTN3A2, FAM124A, CEP19, SERF1A, MRPS18C, ZNF626, SLFN12L, RP11-757H14.2, RNASEH2B, RP11-492D6.3, CEP164, SPATA1, GALR1, CD300E, CACNA1D, RP11-346D6.4, RP11-617J18.1, MTND5P13, SIM2,
SLC3A1, MACC1, AIPL1, MYADML, RPS3AP4, LRRC2, NR6A1, DNAJB5P1, FRG2C, KCNJ2, HYAL4, SCYL3, FFAR1, RP11-111M22.2, AKAP5, HMGN3, GDPGP1, MAPDA, ANXA13, RBM20, CPM, CACNA1A, RP5-859M6.1, RP11-551L14.4, NDST4,
UNC13C, WASHC3, FCRL2, ZRANB3, TUBB8, USP8, USP9YP3, LIPH, RAB3A, PSTK, DNAJC28, HMGB1P5, RP11-462B18.1, ARHGAP26, ZNF836, BMPR1B, RPL37P6, PCDHGA10, TEFM, ADAMTS4, CARF, ZNF599, DNAH12, CAMK2B, RP11-324H7.1,
ASPA, RP11-458F8.3, TLCD3B, ANKRD45, RP11-466F5.9, RP3-499B10.3, KSR2, ZNF26, STMP1, ARHGAP42P5, NMUR1, ZIM3, XAGE5, MAGEH1, AC074141.3, CALCRL, ZNF98, MRPL33, VRK3, CCS, TFAP4, PLEKHD1, HEPACAM, RP5-1198O20.5, SEPTIN12,
SMAGP, EML6, LCA5L, PPWD1, PMS1, RNF168, RP11-472B18.1, CADM1, RP11-290O12.1, YPEL1, SV2B, NSMCE1, FSD1, CNOT7, HSPE1P4, RGR, CTD-2651B20.5, CCL3L3, RNF113B, DYNLT2B, CNTN5, S100PBP, CPAP, NOG, SCN11A,
ZNF502, AKR7L, RPS6KA6, PTGIR, TPT1P6, RPLP1P6, MANSC1, SLC7A3, DRC12, CNOT10, AMT, PYY, CCDC158, IL12RB1, KATNBL1, RPL34P1, COX6B2, NSL1, RPL21P119, KLF17, ZNF711, AC091493.1, TMEM223, BTBD7P1, RP11-365F18.3
